DB4
Caenorhabditis elegans, Alliance of Genome Resources curated wild-type expression

Ventral cord motor neurons, innervate dorsal muscles

Identifier: WBbt:0004843
Parent terms: is a DB neuron; is a ventral cord neuron

Genes expressed here (38):
- ace-2 (Carboxylic ester hydrolase): (Nematoda Life Stage, in situ reporter) PMID:26705699
- acr-2 (Acetylcholine receptor subunit beta-type acr-2): (Nematoda Life Stage, in situ reporter) PMID:33378642
- acr-5 (Acetylcholine receptor subunit alpha-type acr-5): (Nematoda Life Stage, in situ reporter) PMID:33378642
- ceh-100 (Homeobox domain-containing protein): (L4 larva Ce, expression assay) PMID:32814896
- ceh-13 (Homeobox protein ceh-13): (L4 larva Ce, in situ reporter) PMID:32814896
- ceh-18 (Homeobox protein ceh-18;POU domain protein): (L4 larva Ce, in situ reporter) PMID:32814896
- ceh-20 (Homeobox protein ceh-20): (L4 larva Ce, expression assay) PMID:32814896
- ceh-21 (Homeobox protein ceh-21): (L4 larva Ce, in situ reporter) PMID:32814896
- ceh-30 (Homeobox protein ceh-30): (L4 larva Ce, in situ reporter) PMID:32814896
- ceh-38 (Homeobox protein ceh-38;One cut domain family member): (L4 larva Ce, in situ reporter) PMID:32814896
- ceh-39 (Homeobox protein ceh-39): (L4 larva Ce, in situ reporter) PMID:32814896
- ceh-41 (Homeobox domain-containing protein): (L4 larva Ce, in situ reporter) PMID:32814896
- ceh-44 (Homeobox protein cut-like ceh-44): (L4 larva Ce, expression assay) PMID:32814896
- ceh-48 (One cut domain family member): (L4 larva Ce, in situ reporter) PMID:32814896
- ceh-58 (Homeobox domain-containing protein): (L4 larva Ce, expression assay) PMID:32814896
- ceh-74 (Homeobox domain-containing protein): (L4 larva Ce, in situ reporter) PMID:32814896
- ceh-82 (Homeobox domain-containing protein): (L4 larva Ce, in situ reporter) PMID:32814896
- ceh-88 (Homeobox domain-containing protein): (L4 larva Ce, in situ reporter) PMID:32814896
- ceh-89 (Homeodomain-only protein): (L4 larva Ce, expression assay) PMID:32814896
- cfi-1 (AT-rich interactive domain-containing protein cfi-1): (Nematoda Life Stage, in situ reporter) PMID:28677525
- cho-1 (High-affinity choline transporter 1): (Nematoda Life Stage, in situ reporter) PMID:26705699
- crim-1 (Cysteine-rich motor neuron 1 protein;Cysteine-rich motor neuron 1 protein-like): (Nematoda Life Stage, in situ reporter) PMID:17869238
- dbl-1 (Protein dbl-1): (Nematoda Life Stage, in situ reporter) PMID:9847238
- efn-2 (Ephrin RBD domain-containing protein): (Nematoda Life Stage, in situ reporter) PMID:23979582
- exc-7 (RRM domain-containing protein): (newly molted young adult hermaphrodite Ce, expression assay) PMID:32550450
- flp-3 (TPLGTMRF-amide): (dauer larva Ce, in situ reporter) PMID:33378642
- lin-39 (Homeobox protein lin-39): (L4 larva Ce, in situ reporter) PMID:32814896; (Nematoda Life Stage, in situ reporter) PMID:35226663; 1 more
- lin-41 (Protein lin-41): (Nematoda Life Stage, expression assay) PMID:35622497
- nhr-67 (Nuclear hormone receptor family member nhr-67): (Nematoda Life Stage, in situ reporter) PMID:19641012
- nsy-7 (Transcription factor nsy-7): (L4 larva Ce, in situ reporter) PMID:32814896
- unc-129 (BMP-like protein unc-129): (Nematoda Life Stage, in situ reporter) PMID:9685266; (Nematoda Life Stage, in situ reporter) PMID:22699897; 2 more
- unc-17 (Vesicular acetylcholine transporter unc-17): (Nematoda Life Stage, in situ reporter) PMID:26705699
- unc-3 (Transcription factor unc-3): (Nematoda Life Stage, expression assay) PMID:31902393
- unc-62 (Homeobox protein unc-62): (L4 larva Ce, in situ reporter) PMID:32814896
- unc-8 (Degenerin unc-8): (Nematoda Life Stage, in situ reporter) PMID:33378642
- vab-3 (Paired box protein 6 homolog): (L4 larva Ce, in situ reporter) PMID:32814896
- vab-7 (Homeobox protein vab-7): (L4 larva Ce, expression assay) PMID:32814896; (Nematoda Life Stage, immunohistochemistry) PMID:11861469
- zfh-2 (Zinc Finger and Homeobox;Zinc finger homeobox protein 4;Zinc finger protein): (L4 larva Ce, expression assay) PMID:32814896
